mitochondrial unfolded protein response
Canis lupus familiaris, Gene Ontology annotations

The series of molecular signals generated as a consequence of the presence of unfolded proteins in the mitochondrial matrix; results in transcriptional upregulation of nuclear genes encoding mitochondrial stress proteins.

Identifier: GO:0034514
Synonyms: mtUPR
Parent terms: is a cellular response to unfolded protein
Aspect: biological process
Evidence codes: IBA biological aspect of ancestor; IEA electronic annotation

Genes annotated directly (2):
- ABCB10 (ATP binding cassette subfamily B member 10): involved in, IEA
- HSPD1 (heat shock protein family D (Hsp60) member 1): involved in, IBA
